GO term: glycoprotein transport
Species: Rattus norvegicus
Database: Gene Ontology annotations
Description: The directed movement of a glycoprotein, a protein that contains covalently bound glycose (i.e. monosaccharide) residues, into, out of or within a cell, or between cells, by means of some agent such as a transporter or pore.
Identifier: GO:0034436
Parent terms: is a protein transport; is a carbohydrate derivative transport
Aspect: biological process
Evidence codes: IDA direct assay; ISO sequence orthology

Genes annotated directly (3):
- Abcg1 (ATP binding cassette subfamily G member 1): involved in, ISO
- Guk1 (guanylate kinase 1): involved in, IDA PMID:10913137
- Vldlr (very low density lipoprotein receptor): involved in, ISO
